GO term: protein-RNA complex assembly
Species: Homo sapiens
Database: Gene Ontology annotations
Description: The aggregation, arrangement and bonding together of proteins and RNA molecules to form a ribonucleoprotein complex.
Identifier: GO:0022618
Synonyms: ribonucleoprotein complex assembly; RNA-protein complex assembly; RNP complex assembly
Parent terms: is a protein-containing complex assembly; is a protein-RNA complex organization; part of ribonucleoprotein complex biogenesis
Child terms with annotated genes: ribosomal large subunit assembly (30); ribosomal small subunit assembly (20); spliceosomal complex assembly (107); mRNA branch site recognition (14); generation of catalytic spliceosome for first transesterification step (2); generation of catalytic spliceosome for second transesterification step (2); formation of quadruple SL/U4/U5/U6 snRNP (32); cis assembly of pre-catalytic spliceosome (2); spliceosomal snRNP assembly (103); spliceosome conformational change to release U4 (or U4atac) and U1 (or U11) (35); spliceosomal conformational changes to generate catalytic conformation (39); small nucleolar ribonucleoprotein complex assembly (12); formation of translation preinitiation complex (8); formation of cytoplasmic translation initiation complex (15); mRNA splice site recognition (47); small-subunit processome assembly (3); RISC complex assembly (12); assembly of large subunit precursor of preribosome (1); telomerase holoenzyme complex assembly (6)
Aspect: biological process
Evidence codes: IDA direct assay; IEA electronic annotation

Genes annotated directly (1):
- SHQ1 (SHQ1, H/ACA ribonucleoprotein assembly factor): involved in, IDA PMID:19383767

Genes annotated directly: involved in, IEA (4):
HSP90AA2P, HSP90AB4P, SNRPF, STRAP

Further genes annotated to more specific terms (279):
PRPF3, NOP53, SNRPB, SRPK1, GTPBP10, ERAL1, SCAF11, RPL10L, MIEF1, USP2-AS1, SNRNP200, Homo sapiens (human) HSALNT0143440, PRPF31, SETX, ABT1, ENO1-AS1, RRP7A, NAF1, CRNKL1, RUVBL2, GEMIN5, TSSC4, DHX29, HSP90AA1, SCNM1,
DDX23, RPS14, SART3, WDR77, PRP4K, MTERF4, EIF3B, LOC124903091, METTL17, LOC100132062, NUFIP1, MTIF2, LSM6, RRS1, EIF3M, SNRNP70, LSM4, TSN, LOC124903931, GTPBP6, SNRPG, SMN1, EIF3L, DDX39B, DDX46,
BRIX1, SRSF6, CD2BP2, Homo sapiens (human) novel transcript, antisense to SNX6, COIL, LSM7, GEMIN4, DDX28, PRPF8, SNRPA1, DDX20, MTG2, AGO2, CYP1B1-AS1, SART1, NDUFAB1, EFTUD2, LSM8, TXNL4A, RBM5, RBMX2, SF1, DHX30, AGO3, CLP1,
LOC124902190, GEMIN7, LUC7L, OVAAL, ISY1, RBFA, SF3B4, MTG1, SF3A2, CELF6, LOC107986528, RSRP1, EIF3E, EIF5, CELF4, GTPBP8, LOC105377596, SF3B5, LOC105378690, CELF3, ZMAT5, EIF2D, NCBP1, Homo sapiens (human) non-coding RNA, EIF2S2,
SNRNP25, Homo sapiens (human) non-protein coding lnc-HM13-3:1, Homo sapiens (human) HSALNT0001802, LINC00869, NSUN2, HSP90AB3P, ZNHIT6, PWP2, LOC124906134, LOC105370449, GCFC2, RPL5, DDX42, SF3B3, CENATAC, LINC02580, SNRNP27, LINC03126, DICER1, LINC00265, SRPK3, PTGES3, MRM3, Homo sapiens (human) HSALNT0209346, LSM2,
SF3B6, WEE2-AS1, PRMT7, TAF9, Homo sapiens (human) HSALNT0290307, SNRPD2, XRCC5, USP39, LSM3, LINC00910, EIF3A, Homo sapiens (human) HSALNT0290308, AGO1, Homo sapiens (human) HSALNT0001803, LOC124904137, TGS1, EIF3H, CELF2, PRPF19, SNRPA, PUF60, SNRPB2, Homo sapiens (human) novel transcript, ADAR, RPS28,
LOC105370088, Homo sapiens (human) ncRNA, SNRPD3, NOP2, LOC124904972, METTL15, DENR, SNRPD1, LOC124904135, RPF2, EIF3K, KHDC4, PDCD7, PRPF18, SRSF9, Homo sapiens (human) HSALNT0098818, RCC1L, PIH1D2, MDN1, ATP1A1-AS1, Homo sapiens (human) HSALNT0290304, PRMT5, EIF3C, YJU2, SFSWAP,
FASTKD2, SNRNP48, U2AF2, Homo sapiens (human) RNA, U11 small nuclear, RPSA2, NOPCHAP1, TXNL4B, LUC7L2, LINC01138, PRKDC, ZNHIT3, LUC7L3, Homo sapiens (human) HSALNT0278423, HSP90AB1, NVL, Homo sapiens (human) HSALNT0290309, PVT1, CELF5, LOC124905314, C1RL-AS1, Homo sapiens (human) non-protein coding lnc-SERHL2-4:1, DDX1, SNRPE, TUFM, EIF3D,
GEMIN6, BOP1, ZRSR2, EIF2S3B, BUD13, SF3A3, SRSF12, EIF2S3, FAU, LOC107986337, RPL11, LSM5, SF3A1, PHF5A, USP4, RPSA, PRPF4, LINC01780, EIF3F, EIF3CL, NOA1, AAR2, TARBP2, PSIP1, PRKRA,
Homo sapiens (human) RNA, U12 small nuclear, SNU13, MALSU1, PRPF39, RRP7BP, GEMIN8, LINC00471, HTATSF1, TFB1M, MRM2, EIF3I, RBM42, GEMIN2, SF3B1, EIF3G, SNRNP40, SNIP1, SF3B2, XAB2, Homo sapiens (human) HSALNT0290310, EIF3J, LOC105375683, CELF1, TAF12-DT, RPS19,
PIH1D1, RNVU1-30, YTHDC1, NSUN4, LOC105370614, DHX9, PRPF6, SRSF1, MCTS1, LOC100128988, LOC107984784, CLNS1A, EIF6, AGO4, SLU7, Homo sapiens (human) non-protein coding lnc-SERHL2-4:2, TSNAX, SNRNP35, MRTO4, RUVBL1, SNRPC, LOC124904613, SRSF5, TTTY14, NOL3,
LOC124906376, SRPK2, SRSF10, MCAT
